extracellular matrix binding
Drosophila melanogaster, Gene Ontology annotations

Binding to a component of the extracellular matrix.

Identifier: GO:0050840
Synonyms: extracellular matrix constituent binding
Parent terms: is a binding
Aspect: molecular function
Evidence codes: IBA biological aspect of ancestor; IDA direct assay

Genes annotated directly (5):
- if (inflated): enables, IDA PMID:7972082
- magu (magu): enables, IBA
- mew (multiple edematous wings): enables, IDA PMID:7972082
- upd1 (unpaired 1): enables, IDA PMID:16277982
- wg (wingless): enables, IDA PMID:8909553
